Organism: Caenorhabditis elegans
Source: Alliance of Genome Resources curated wild-type expression

Genes expressed here (20):
- cam-1 (Tyrosine-protein kinase receptor cam-1): (Nematoda Life Stage, in situ reporter) PMID:10476968
- cdh-3 (Cadherin-3): (Nematoda Life Stage, in situ reporter) PMID:9012534
- ceh-16 (Homeobox protein engrailed-like ceh-16): (Nematoda Life Stage, in situ reporter) PMID:15659483
- ceh-20 (Homeobox protein ceh-20): (Nematoda Life Stage, in situ reporter) PMID:15750187
- cki-1 (Cyclin-dependent kinase inhibitor 1): (Nematoda Life Stage, in situ reporter) PMID:9716524
- cye-1 (G1/S-specific cyclin-E): (Nematoda Life Stage, immunohistochemistry) PMID:12606285
- daf-3 (Smad protein daf-3): (Nematoda Life Stage, in situ reporter) PMID:9334330
- dpy-19 (C-mannosyltransferase dpy-19): (Nematoda Life Stage, in situ reporter) PMID:11023868
- egl-18 (Putative transcription factor egl-18): (Nematoda Life Stage, in situ reporter) PMID:23633508
- hbl-1 (C2H2-type domain-containing protein;Hunchback-like protein): (Nematoda Life Stage, in situ reporter) PMID:9917360
- lin-14 (Protein lin-14): (Nematoda Life Stage, immunohistochemistry) PMID:1916265; (Nematoda Life Stage, immunohistochemistry) PMID:2922060
- lin-22 (Helix-loop-helix protein lin-22): (L2 larva Ce, RNA in situ) PMID:29108019
- nhr-168 (Nuclear Hormone Receptor family): (Nematoda Life Stage, in situ reporter) PMID:11997343
- nhr-25 (Nuclear hormone receptor family member nhr-25): (Nematoda Life Stage, in situ reporter) PMID:10772806
- pal-1 (Homeobox protein pal-1): (embryo Ce, in situ reporter) PMID:31923384
- peb-1 (FLYWCH-type zinc finger-containing protein peb-1): (Nematoda Life Stage, immunohistochemistry) PMID:15581870
- plx-1 (Sema domain-containing protein): (Nematoda Life Stage, in situ reporter) PMID:11959816
- rnt-1 (Runt-related transcription factor rnt-1): (Nematoda Life Stage, in situ reporter) PMID:16236764
- scc-1 (Sister chromatid cohesion protein 1): (Nematoda Life Stage, immunohistochemistry) PMID:12808038
- vab-1 (Ephrin receptor 1): (Nematoda Life Stage, in situ reporter) PMID:22197242

Structure: V3R
Seam hypodermal cell, postembryonic blast cell
Identifier: WBbt:0004896
Parent terms: is a seam cell; is a V cell
